Phenotype: utilization of phosphorus source: decreased (glycerophosphoinositol)
Species: Saccharomyces cerevisiae S288C
Database: Saccharomyces Genome Database phenotype annotations
Parent terms: is a utilization of phosphorus source: decreased

Genes whose perturbation gives this phenotype (1):
- GDE1 (glycerophosphocholine phosphodiesterase): null, classical genetics PMID:16172116
